Organism: Saccharomyces cerevisiae
Source: YeastEnrichr library GO Biological Process 2018
Set type: genes annotated to a Gene Ontology biological process

Genes (24):
- POP5 (RNA-binding protein POP5)
- LIP5 (lipoate synthase)
- UBC9 (E2 SUMO-conjugating protein UBC9)
- GMC2 (Gmc2p)
- APJ1 (Apj1p)
- AOS1 (E1 ubiquitin-activating protein AOS1)
- AIM22 (putative lipoate--protein ligase)
- HOS1 (histone deacetylase)
- EFM2 (S-adenosylmethionine-dependent methyltransferase)
- ULP1 (SUMO protease ULP1)
- ULP2 (SUMO protease ULP2)
- NFI1 (SUMO ligase NFI1)
- GCV3 (glycine decarboxylase subunit H)
- CTM1 (cytochrome c lysine N-methyltransferase)
- UBA2 (E1 ubiquitin-activating protein UBA2)
- SLX8 (SUMO-targeted ubiquitin ligase complex subunit SLX8)
- ESA1 (NuA4 histone acetyltransferase complex catalytic subunit ESA1)
- SMT3 (SUMO family protein SMT3)
- SIZ1 (SUMO ligase SIZ1)
- SLX5 (SUMO-targeted ubiquitin ligase complex subunit SLX5)
- LIP2 (lipoyl(octanoyl) transferase LIP2)
- SAT4 (serine/threonine protein kinase SAT4)
- WSS1 (metalloendopeptidase WSS1)
- CST9 (SUMO ligase CST9)

Gene list: peptidyl-lysine modification (GO:0018205)
